# glycosaminoglycan catabolic process

Organism: Bos taurus
Source: Gene Ontology annotations
Aspect: biological process
Evidence codes: IBA biological aspect of ancestor; IEA electronic annotation; ISS sequence or structural similarity

The chemical reactions and pathways resulting in the breakdown of glycosaminoglycans, any one of a group of linear polysaccharides composed of repeating disaccharide units.

Genes annotated directly (3):
- HYAL2 (hyaluronidase 2): involved in, ISS
- IDS (iduronate 2-sulfatase): involved in, IEA
- SGSH (N-sulfoglucosamine sulfohydrolase): involved in, IBA; IEA

Further genes annotated to more specific terms (22):
CD44, CEMIP2, E1BBU8, FGF2, GUSB, HEXA, HMMR, HYAL1, HYAL3, HYAL4, LOC101904377, LOC509761, LYG2, LYVE1, PGLYRP1, PGLYRP2, PGLYRP3, PGLYRP4, SLC9A1, SPAM1, STAB2, TGFB1

Identifier: GO:0006027
Synonyms: glycosaminoglycan breakdown; glycosaminoglycan catabolism; glycosaminoglycan degradation
Parent terms: is a aminoglycan catabolic process; is a glycosaminoglycan metabolic process
Child terms with annotated genes: peptidoglycan catabolic process (5); hyaluronan catabolic process (18)
